Organism: Homo sapiens
Source: Enrichr library Rummagene signatures
Set type: gene sets mined from supplementary tables of open-access papers
Resource: https://rummagene.com/

Labelled down (135):
JAK2 GBP3 MYB KRT79 BRIP1 EFR3A HOMER2 SOS1 PSEN2 CAV1 CTSH RIPK2 GZMK STRBP GBP1 TNFRSF10B MAP2K4 IRF2 GADD45G XRN1 RPS6KA5 ARHGEF3 MYO5C UGP2 ASRGL1
SNX9 RASA1 VSIG4 AP1AR NNAT APOL1 IKZF4 FAM156B PLCL1 APOL2 SRD5A3 FLVCR2 CHMP3 PDE4B STING1 ATM TMEM140 LPCAT2 FAM89A DOK5 UGCG RNF103-CHMP3 RGS4 PTPRK UCP3
ETHE1 GPC3 GABRA4 ITGA6 ATP8B1 MXD3 TTC3 PSTPIP2 GBP2 DEPP1 APOL3 IRGM GPRIN3 SERPINE2 PMP22 CPPED1 SPATA13 AFF3 TAP2 DCLRE1C MS4A6A PALM2AKAP2 GJB2 TNFRSF10C WEE1
KDR APOL4 SYNE2 KIT IDH2 KIFC2 AHR REG4 XBP1 RCAN1 GBP5 NMU RGS1 SOCS2 TNFRSF10A TTC39C IFT38 EID3 KNL1 NEK6 IL17D BAMBI SBNO2 MYH10 STAT1
NME4 CCR4 HPSE TNFRSF10D CD68 RAI14 CCL1 IFT57 FAM156A LPIN2 MFSD11 RTKN2 NTNG1 CYLD GUCY1B1 CCNE2 IPCEF1 PLXNA3 UBE2F SNTB1 DGKH SCYL3 COTL1 KDSR RAPGEF6
MS4A6E ZNF672 FRMD4B IRF1 CDCP1 RALB ETS2 DTNBP1 DERL3 DOCK3

Gene list: PMC7605554-media-2.xlsx-DEGs Specific For Each Wave-Late Down CD8 Specific
Study: PMC7605554
